Transcription factor: ZNF2 (zinc finger protein 2)
Species: Homo sapiens
Database: ChEA3 tissue library, other lower GI
Content: genes co-expressed with the factor in samples of this tissue

Co-expressed genes (300):
C9orf85, KIN, DDX31, DPF1, PRXL2C, TRNAU1AP, TIPIN, LYPD5, ARB2A, FSAF1, PIERCE2, PFDN4, ZNF425, KRT8P15, FAM133B, ATAD3C, HIRIP3, MRPS33, HMGXB4, GTF2H5, YTHDC1, SLCO1A2, CCDC59, RPL10P14, KATNA1,
IFT38, ENY2, TMEM14B, RPS27L, BORCS8, PHF20, AC069154.4, EIF2B3, IMMP1L, POLR2K, ZNHIT3, NSUN5, NSRP1, SPRYD7, NGF, AC083899.1, PFDN1, DHFR2, CCNDBP1, ZSCAN10, CAMTA1, TMEM223, IFT22, CFAP36, STMND1,
TMEM81, GNAQP1, NUDCD2, TSLIG1, RPL5P4, METTL5, SWSAP1, NSMCE2, LSM3, ERICH1, TRUB2, SERF1B, PIGP, SSBP1, SNRNP35, COMMD9, RPL13P2, SNRNP27, ZNF835, MAGOHB, FAM216A, INO80B, DCDC2B, SNRPB2, METAP2,
TREX1, RPL13AP3, STX8, ZNF382, ZNF738, GPATCH11, LYRM4, FRG1, COPS5, DTD2, POLR1C, UQCC5, ARL3, TSFM, MRPL48, ADM5, RSBN1L, NMT2, CEP63, TCEAL9, TMEM213, TMEM42, SEC61G, OSCP1, PIN4,
LSM8, SNUPN, UTP23, PFDN6, RBM22P2, FAIM, ZNF620, TBCA, BTBD7P1, AP4M1, SPAG16, POLR2J, LIN28A, CWC25, PDE6B, AKR1B1, RPP30, MRPL22, AC004953.1, OST4, U47924.6, SYCE2, LYAR, STMP1, EIF5B,
SMNDC1, SREK1IP1, BNIP3P28, SPCS2, DYNC1I2, SEM1, TSLIG2, PFDN2, PMS2P1, NANOGNB, CCNB3P1, PSMG3, TXNL4B, DALRD3, RPF1, IGHVII-23-1, RP11-804M7.1, RP11-1016B18.1, ZCCHC9, SNRPE, TMEM14A, BUD31, RP4-583P15.14, FRG1FP, ATP5MGL,
ATP6V1F, RP11-346I3.2, TFPT, GNL3L, IFT20, ATP5ME, FAM32A, NSA2, MMACHC, MRTO4, XPNPEP3, MEMO1, TMEM258, EMX2, CATSPERG, RP11-111M22.2, UPF2, TMBIM4, RPL36AL, RP11-567M21.3, LRRC27, IFITM5, MRPL19, MPLKIP, TNFRSF17,
MED31, TIMM17B, RP11-286N22.8, POLR1G, RP5-859M6.1, TMCO1, TTLL1, AC074367.1, TMA16, RBM34, GTPBP8, RABEPK, NDUFC1, MRPL57, DSG3, C17orf75, PHAX, AC005262.4, RPL5P17, TMEM11, LDLRAD2, MRPL30, SETD6, SARNP, ATP5MK,
NAA20, SELENOK, TRMT10C, COQ6, MIEN1, PWP1, MAGOH, TMEM234, MRPS21, NRDE2, FKBPL, LLPH, ARL13B, C2orf76, FOSL1P1, LIN7B, NAA38, UXT, IAH1, DRC8, NDUFAF2, DRAXIN, SGO2, CHCHD1, NMNAT1,
DDA1, AAK1, HINT3, PET100, PDCD6IPP2, RPS29, CROCCP1, SOX4, PCDHGB8P, DDX18, CHURC1, TRMT10B, COX6C, ZCRB1, POLR2L, RSBN1, NANS, RPL12P35, TMA7, PTRHD1, SLC26A8, ISY1, RPS4XP22, MED30, CCDC142,
COMMD3-BMI1, CCDC174, FRG1HP, PTRH2, BCAS4, B9D2, RBIS, DPY30, VMA22, SERF2, MRPS28, FMC1, KRTCAP2, ELOC, GNG5, RP11-429P3.2, SH3BGRL3, ATP5MF, SPRYD4, NME6, ATOX1, TRMT6, SLC19A1, NUFIP1, TRAPPC2,
FUT1, AHI1, ATP5PF, PIGU, DOCK8-AS1, PYDC1, GMEB1, CMSS1, FGF22, HSPBP1, ZNF724, NUP85, ALG11, BNIPL, HARS1, KBTBD12, EIF2S2, ABCB5, AC110926.4, RPL32P3, RP5-837O21.2, ACTL7B, BOLA1, CYCSP5, MRPS18B
